positive regulation of amacrine cell differentiation
Mus musculus, Gene Ontology annotations

Any process that activates or increases the frequency, rate or extent of amacrine cell differentiation.

Identifier: GO:1902871
Synonyms: positive regulation of amacrine neuron differentiation; up regulation of amacrine cell differentiation; up regulation of amacrine neuron differentiation; up-regulation of amacrine cell differentiation; up-regulation of amacrine neuron differentiation; upregulation of amacrine cell differentiation
Parent terms: is a positive regulation of neuron differentiation; is a regulation of amacrine cell differentiation
Regulates: positively regulates amacrine cell differentiation
Aspect: biological process
Evidence codes: IMP mutant phenotype

Genes annotated directly (2):
- Dlx1 (distal-less homeobox 1): involved in, IMP PMID:21875655
- Dlx2 (distal-less homeobox 2): involved in, IMP PMID:21875655
